# synapse organization (GO:0050808)

Organism: Danio rerio
Source: FishEnrichr library GO Biological Process GeneRIF Predicted zscore
Set type: genes predicted for the term from their co-expression with genes already linked to it

Genes (86):
- grna (granulin a)
- tcf21 (transcription factor 21)
- mafba (MAF bZIP transcription factor Ba)
- igf2b (insulin like growth factor 2b)
- mmp14b (matrix metallopeptidase 14b (membrane-inserted))
- ajuba (ajuba LIM protein)
- nanog (nanog homeobox)
- sdc4 (syndecan 4)
- sting1 (stimulator of interferon response cGAMP interactor 1)
- egr1 (early growth response 1)
- mpeg1.1 (macrophage expressed 1, tandem duplicate 1)
- ptpn6 (protein tyrosine phosphatase non-receptor type 6)
- dlx1a (distal-less homeobox 1a)
- s1pr1 (sphingosine-1-phosphate receptor 1)
- mmp14a (matrix metallopeptidase 14a (membrane-inserted))
- uhrf1 (ubiquitin-like with PHD and ring finger domains 1)
- hdac1 (histone deacetylase 1)
- dlx2a (distal-less homeobox 2a)
- pcna (proliferating cell nuclear antigen)
- ror2 (receptor tyrosine kinase-like orphan receptor 2)
- mych (myelocytomatosis oncogene homolog)
- nolc1 (nucleolar and coiled-body phosphoprotein 1)
- snx5 (sorting nexin 5)
- fzd2 (frizzled class receptor 2)
- xbp1 (X-box binding protein 1)
- yap1 (Yes1 associated transcriptional regulator)
- tnfrsf1a (tumor necrosis factor receptor superfamily, member 1a)
- smad5 (SMAD family member 5)
- cdon (cell adhesion associated, oncogene regulated)
- havcr1 (hepatitis A virus cellular receptor 1)
- ifi30a (IFI30 lysosomal thiol reductase a)
- gpr183a (G protein-coupled receptor 183a)
- vangl2 (VANGL planar cell polarity protein 2)
- mmp2 (matrix metallopeptidase 2)
- nocta (nocturnin a)
- npas4a (neuronal PAS domain protein 4a)
- ednraa (endothelin receptor type Aa)
- mcamb (melanoma cell adhesion molecule b)
- eomesa (eomesodermin homolog a)
- socs3a (suppressor of cytokine signaling 3a)
- hcfc1a (host cell factor C1a)
- carm1 (coactivator associated arginine methyltransferase 1)
- il4r.1 (interleukin 4 receptor, tandem duplicate 1)
- jun (Jun proto-oncogene, AP-1 transcription factor subunit)
- cdc25b (cell division cycle 25B)
- boc (BOC cell adhesion associated, oncogene regulated)
- gpc4 (glypican 4)
- cebpa (CCAAT enhancer binding protein alpha)
- snai1a (snail family zinc finger 1a)
- acvrl1 (activin A receptor like type 1)
- jdp2b (Jun dimerization protein 2b)
- smarca4a (SWI/SNF related BAF chromatin remodeling complex subunit ATPase 4a)
- serpine1 (serpin peptidase inhibitor, clade E (nexin, plasminogen activator inhibitor type 1), member 1)
- trib3 (tribbles pseudokinase 3)
- rac1a (Rac family small GTPase 1a)
- fzd7a (frizzled class receptor 7a)
- lyn (LYN proto-oncogene, Src family tyrosine kinase)
- smarcc1a (SWI/SNF related BAF chromatin remodeling complex subunit C1a)
- cxcl18b (chemokine (C-X-C motif) ligand 18b)
- tnfb (tumor necrosis factor b (TNF superfamily, member 2))
- krt8 (keratin 8)
- ctnnb2 (catenin, beta 2)
- plrg1 (pleiotropic regulator 1)
- gadd45ba (growth arrest and DNA damage inducible beta a)
- tspan36 (tetraspanin 36)
- spry4 (sprouty homolog 4 (Drosophila))
- fosl2 (FOS like 2, AP-1 transcription factor subunit)
- dpt (dermatopontin)
- plod1a (procollagen-lysine, 2-oxoglutarate 5-dioxygenase 1a)
- msna (moesin a)
- chd8 (chromodomain helicase DNA binding protein 8)
- hapln1a (hyaluronan and proteoglycan link protein 1a)
- septin9a (septin 9a)
- notch3 (notch receptor 3)
- selenon (selenoprotein N)
- enpp1 (ectonucleotide pyrophosphatase/phosphodiesterase 1)
- klf4 (KLF transcription factor 4)
- pmaip1 (phorbol-12-myristate-13-acetate-induced protein 1)
- ddit3 (DNA damage inducible transcript 3)
- pard6gb (par-6 family cell polarity regulator gamma b)
- crip2 (cysteine rich protein 2)
- wls (Wnt ligand secretion mediator)
- vegfaa (vascular endothelial growth factor Aa)
- rgs2 (regulator of G protein signaling 2)
- ephb4b (eph receptor B4b)
- crispld2 (cysteine rich secretory protein LCCL domain containing 2)
